Organism: Rattus norvegicus
Source: Gene Ontology annotations
Aspect: molecular function
Further genes annotated only to more specific terms: 1698
Evidence codes: EXP inferred from experiment; IDA direct assay; ISO sequence orthology

Genes annotated directly (2):
- Ar (androgen receptor): enables, IDA PMID:6193790
- Prim1 (DNA primase subunit 1): enables, ISO

Complexes and other annotated entities (1):
- Vcp-Npl4-Ufd1 AAA ATPase complex: enables, EXP PMID:12847084

GO term: ribonucleotide binding
Binding to a ribonucleotide, any compound consisting of a ribonucleoside that is esterified with (ortho)phosphate or an oligophosphate at any hydroxyl group on the ribose moiety.
Identifier: GO:0032553
Parent terms: is a nucleotide binding; is a carbohydrate derivative binding
Child terms with annotated genes: FMN binding (16); purine ribonucleotide binding (1681); pyrimidine ribonucleotide binding (4)
